FICD (Homo sapiens): relations recorded in curated interaction databases

FICD interacts with ADK (IntAct/BioGRID) [PMID 21988832]; CASP12 (IntAct) [PMID 11943137]; CASP7 (IntAct) [PMID 11943137]; CCDC47 (BioGRID) [PMID 35271311]; CDC42 (IntAct/DIP) [PMID 22266942]; GEMIN6 (BIND) [PMID 15939020]; GEMIN7 (BIND) [PMID 12065586]; HTT (IntAct/BioGRID/HPRD) [PMID 9700202, 15383276, 32814053]; LDLR (IntAct) [PMID 16257961]; RAC1 (IntAct/DIP) [PMID 22266942]; TMEM169 (BioGRID) [PMID 33961781]; VIRMA (BioGRID) [PMID 29507755]; ZRANB1 (BioGRID) [PMID 35944360].